# negative regulation of protein localization to nucleolus

Organism: Rattus norvegicus
Source: Gene Ontology annotations
Aspect: biological process
Evidence codes: ISO sequence orthology

Any process that stops, prevents or reduces the frequency, rate or extent of protein localization to nucleolus.

Genes annotated directly (3):
- Cdkn2a (cyclin-dependent kinase inhibitor 2A): involved in, ISO
- Cops9 (COP9 signalosome subunit 9): involved in, ISO
- Polr1a (RNA polymerase I subunit A): involved in, ISO

Identifier: GO:1904750
Synonyms: down regulation of protein localisation in nucleolus; down regulation of protein localisation to nucleolus; down regulation of protein localization in nucleolus; down regulation of protein localization to nucleolus; down-regulation of protein localisation in nucleolus; down-regulation of protein localisation to nucleolus
Parent terms: is a negative regulation of protein localization to nucleus; is a regulation of protein localization to nucleolus
Regulates: negatively regulates protein localization to nucleolus
